Organism: Homo sapiens
Source: Harmonizome dataset GAD Gene-Disease Associations
Set type: disease
Association: gene-disease associations curated from genetic association studies
Measurement: genetic association by data aggregation from genome-wide association and other genetic association studies

Genes (11):
- ATXN3 (ataxin 3)
- FOXE1 (forkhead box E1)
- GSTM1 (glutathione S-transferase mu 1)
- GSTP1 (glutathione S-transferase pi 1)
- GSTT1 (glutathione S-transferase theta 1)
- MIR140 (microRNA 140)
- RASGRF2 (Ras protein specific guanine nucleotide releasing factor 2)
- SH3BP4 (SH3 domain binding protein 4)
- TBX22 (T-box transcription factor 22)
- TCOF1 (treacle ribosome biogenesis factor 1)
- TXNDC16 (thioredoxin domain containing 16)

Set: cleft palate
An orofacial cleft characterized by a fissure of the soft and/or hard palate, due to faulty fusion of the two plates of the skull that form the hard palate. (Human Disease Ontology, DOID_674)
